# NFIL3 (nuclear factor, interleukin 3 regulated) (part 1 of 3)

Organism: Homo sapiens
Source: TFLink, small- and large-scale evidence

Targets (7460):
RPL18, KCTD18, USP43, RGL1, PHLDB2, THOC1, BTN2A2, GPR21, PKP4, TFPT, APOF, NSFL1C, PHC1, ANKRD28, ALPK1, GCC2, TRMT11, EFHD1, USP10, ZBED6, ANKRD62, SNTG1, ICE2, BCL11B, U2SURP,
ADSS2, FGL1, RBM4B, XXYLT1, SPRY1, A1BG, ATIC, LGMN, UBTD2, ELMOD2, UHRF1, HYAL2, CRIM1, CMTR1, HMGCS1, DDX47, TAOK3, DAPK3, SNX2, FBF1, USF2, PREB, HACL2, WDPCP, LARP4,
ZNF394, CDK14, CP, PARP12, KLKB1, DHX36, TPRKB, CXCL2, TSTD2, LMNB2, ZNF687, CLU, DRG1, PAH, IFT70B, MB21D2, HAUS5, PSMA1, GATAD2A, B4GALT5, MPC1, CCDC150, GOLGB1, SOCS2, HPD,
ACBD5, METTL3, YTHDF1, AZIN1, ZYX, RCC1L, CALML4, MON1A, CNN3, HDAC10, ABITRAM, RALGDS, ZNF707, GFM2, TOX3, FBXO9, ACSM2B, SIK2, COX6B1, FKBP1A, HAAO, BASP1, RRAGA, ABHD16A, H2BC21,
S100A16, AGPS, CCDC107, ACSS3, SYT1, ESPN, BTAF1, ZNF143, ZNF550, CD151, CWC22, DIXDC1, PDCL, ERMP1, CPSF7, TRAPPC6B, LGALS2, LACTB, PTK2, LIAS, ABCA4, EIF4EBP1, RSRC1, SETD3, SPAG8,
OTUD3, LTBP1, ZCCHC10, QSOX1, CIMIP2B, ARMH3, ZNF304, CREB3L2, TEP1, POR, ZBTB44, SANBR, SCAF8, YJU2B, FBXO25, FAM76A, SEMA3B, COMMD1, EIF4G2, FAM107B, SLC43A1, RXFP4, PTOV1, BLOC1S5, GPR137,
DCUN1D5, AGA, CCDC175, TOM1, RND1, DLG4, ARRDC3, SMAD7, HEXA, GCNT1, ZNF740, SYN3, ACVR1, CXCL12, COX14, GPX3, SNX12, ZNF26, PLEKHM1, CDH24, POGK, RNF111, CRLF3, DPAGT1, DDX39B,
DHX9, CD300LG, GGT1, TNFRSF14, RHOC, SRARP, CRYBA4, TIMP3, LRRC37B, GNL3, EHMT1, NAXE, MAT2B, GADD45A, ZPR1, TMEM98, MED20, F12, STXBP1, DNAAF19, NODAL, MKNK2, EIF4A3, NCBP2, MEPCE,
KIF9, HNRNPUL1, GAS2L1, MTBP, NAF1, CLTB, RBM15B, TGFBR2, SHC2, RELT, FCHO1, CGN, IGSF8, EFHC1, DR1, PRMT3, E2F3, BAP18, INO80D, ITPKA, TNFRSF10B, RAB26, TJP1, PRMT9, SCGB2A1,
SKA2, SETBP1, CNNM2, E2F6, PKDCC, ZNF823, GRM1, PLEKHH3, ACOT7, CCT6A, IFT46, RGMB, IFT74, RAB24, SLC9A5, LMBR1, AIG1, GUK1, NUP54, WDSUB1, DRC2, ZNF283, FAM184A, GLYCTK, GOLGA4,
ATP5MC1, PSMD6, SPTY2D1, CELF1, GEMIN7, SYNM, ZNF587, ZNF514, VPS45, PEX11A, BABAM1, SCAND3, CEP104, GPALPP1, PDLIM2, TFR2, ALOXE3, SASH1, PTDSS1, SCN1A, FAM228A, KHDRBS1, FGFR2, PSMD9, SHROOM1,
PPIL4, PPFIA1, ZNF841, SDSL, JAM2, PLIN1, H2AX, CA2, TYRO3, PDE5A, ECI2, EARS2, RASGRP1, PPP1R3B, SHC4, CCNI, RANGAP1, AP2A2, KRT15, POU2F2, CCDC86, TENT4B, C20orf204, UTP23, TADA3,
SSTR3, AGAP1, CENPT, DNER, ADIPOR2, INTS14, MIF4GD, FES, SMARCD3, ADRM1, FAM162A, ZNF48, PI4KA, RRP12, MEP1A, GPAT4, AFG2B, EIF2S2, CDCA8, OSBP2, FOXP1, HHIPL2, HSP90AB1, SERPINE1, ATG14,
CCDC28A-AS1, GET1, ETFDH, ABCA1, PTBP2, UBE2F-SCLY, TPM3, CENPU, CLMN, KDM4B, FAM135B, PXK, STPG3, ATAD3B, FLT3LG, E2F1, RAD18, CYP4F11, ATPAF1, BAALC, CLPTM1, NEURL3, KPTN, CLK4, OSER1,
C11orf52, COPS7B, BCLAF1, RAB1A, PPP4R4, CPNE2, EIF2B4, APBA3, STK11, ADAP2, PITRM1, SRXN1, METTL5, ISOC2, NRM, KDM5D, VEGFB, SBDS, NR4A1, CDKN1A, SMCO4, PDCD2, PPIB, PLEC, POMGNT2,
NLRP12, EXOC6B, EFL1, GLIPR1L1, PSORS1C1, PROKR1, IFT38, HPCAL1, MSTO1, LIMS1, USP39, SLCO2A1, COLGALT1, ZFYVE19, MOCS2, CHD1L, CRACR2B, FASTK, CST9, AP3D1, KDELR3, USP36, MORC2, USP14, PRMT6,
ZNF432, TCEANC, LMTK2, SLIRP, ITGB2, ATN1, SRSF1, EIF4E, TMEM41B, PTPN4, PLK1, H2AC4, XYLB, DOLK, DYNLL1, CCSAP, DDC, TUBB3, ATG4B, NDOR1, HS3ST3B1, AQP7, EMC4, SEM1, PPP1R13L,
TSPAN10, PNPLA2, NUDT13, LCN15, PLA2G15, VPS37D, ACSL3, ZNF512B, ID3, GCA, PLD3, DTD2, CBFB, SLC8A2, SNX3, SLC31A2, MARCHF8, GLA, ZFYVE27, SDF4, CSNK1D, WDR45B, STRIP1, NCOA7, MAFK,
MYBL2, SNX13, TBCE, SLC35D1, SPATA1, CCDC146, RPN2, CDC123, ACTL6B, CWC15, METTL25B, HDAC7, CYP24A1, SIAE, RAB5IF, TMEM123, CFAP20, ABCA7, CDC37L1, CSMD3, CNTROB, HOXA13, CAMK2N1, MTFR2, COPS9,
P4HA2, U2AF2, FITM2, LAMP2, DYNLT2B, CCNI2, RNF38, PPTC7, RC3H2, CBLC, FSIP1, ZBTB45, FPR1, SLC25A36, ZNF620, STIL, SIN3A, RBL1, BCL2L11, DXO, IL23A, NRBP1, PRH1, RAB27A, MTG1,
IGFBP1, ZFYVE1, ASPHD1, JUNB, STON2, RAP2C, ADNP, TPI1, G3BP2, RNF186, MEIS2, LRRC42, ZNF644, USP3, EXTL1, PKHD1L1, KIF18A, G6PC1, DDX10, ESPL1, DNAJC14, CALM2, HASPIN, NOP14, TMEM208,
SLC39A1, GVQW3, ANKRD36, RPF2, ZNF500, PPP4R3A, BRWD1, NDUFB4, SLC9B1, MRPL43, PFDN6, SQLE, STRA8, HIP1R, TMEM9, LYPLA2, GORASP2, NUCB2, ARL6IP5, EPB41L4B, LIME1, DPP9, MECP2, TNS2, LSP1,
BORCS8, NEK2, ZKSCAN3, AMT, AGGF1, U2AF1L4, SF3B3, DNASE1L1, PRRC2A, HSPA4L, CHPF, PTP4A1, FANCG, OVCA2, GGT7, HIRA, RPS15A, ZNF625-ZNF20, PHF12, FKTN, MRPL45, CHI3L2, FAM234A, PCYOX1, MFN2,
PIP4K2B, NCOR1, ZNF212, DCP2, SDHAF3, GPI, AMBRA1, RPS21, COL9A3, EGLN3, UBLCP1, ZNF461, DIO1, COBLL1, RFLNA, TTC5, B4GALT2, TMEM209, ARHGAP12, CHD9, KRT17, SEPTIN2, LMF1, HAUS3, WTIP,
NACA, ITGA2B, LIN37, SS18L1, ABHD17B, ZNF75A, COA6, YWHAE, ARPC4-TTLL3, FABP5, APOA1, FNDC3A, SRI, SMURF1, AHDC1, MRPL34, FKSG59, NCDN, GSDMB, USP9X, SLCO4A1, AAMDC, GJB1, METTL15, PIK3IP1,
CRBN, BICRAL, DNAJB12, TPK1, SCUBE1, TRIM44, CDK1, COMMD2, NPC1, OSBPL8, ALDH18A1, MFSD12, VPS4A, HEY2, PTPA, ZMPSTE24, C2, DHX8, ACD, ARRB1, ALYREF, FGD6, SYBU, PIH1D1, SECTM1,
SLC16A13, ZNF782, MGST1, CAPRIN1, CEP97, CYP2A6, FRMD8, NT5DC4, GLYATL1, YME1L1, RPS10-NUDT3, DGKA, TSN, VPS33B, RBM45, BBS1, PYGB, ATAD2, DNAJB13, SEPTIN1, TMC4, RAPGEF1, CPNE6, TMEM45B, ZIM2,
DOK4, VPS72, NDST2, N4BP2, FKBP11, ADAMTS1, MRPS31, MICB, DNAJC17, POLDIP3, PCGF2, MARCHF10, MAPK8, FAM76B, LIPA, HNRNPU, LDLRAD4, KIAA0825, SOCS1, H2BC17, NSUN6, RNASE4, RNF207, HOMEZ, ANKZF1,
NKAP, C1S, TICAM2, ARFGAP1, FYN, EIF2B1, PAIP1, MORC3, PARVG, CCDC159, FOSL1, PIGT, SLC17A1, ERCC6L2, MXI1, CTIF, ALDH3B1, SAFB, ARL2-SNX15, LONRF1, SPIN1, STEEP1, SRRM3, CHMP1B, CDK7,
EEF1AKMT4-ECE2, NPIPB2, ZNF213, OGFOD2, RBBP4, TMEM268, LRRC8E, ZNF165, MID1IP1, VTI1B, TTC17, TACC1, CHD6, KIF13B, GRK3, ITGB1BP1, ZNF460, IL6ST, DNMT1, STOML2, PTGR1, FXR1, TMPRSS3, CLHC1, EFTUD2,
BCAT1, CUEDC2, PTPRG, OAZ1, PLA2G6, RFWD3, TRAK1, TMEM191C, EHHADH, TMEM100, C1orf21, CCDC24, TRMU, GNAQ, MNX1, BBOX1, PIP5K1B, CLDN14, NFKBID, MBNL3, GNB2, PIAS2, SLC38A11, TNS3, ZFR2,
RAB30, RFPL2, NOP56, NCAPH2, COASY, EIF2S3, HMGCL, GABARAPL1, SNRPD3, MBTPS2, COQ7, P4HA1, CLDN1, MOGAT3, RSAD1, COIL, BCAT2, BTRC, GCFC2, SPTBN4, ADAT1, RAG2, TRMT13, GIGYF2, MAVS,
SLC35A5, ZGPAT, ALG10B, EAF2, EIF5A, MYH7, SLC25A28, TP53RK, DUSP6, TLE4, FLNB, ARHGAP29, SYNJ2BP-COX16, CCNJL, MITD1, ZSCAN32, SCAF11, CFAP53, DCP1A, MYOF, DRAM2, GTF2A2, UBE2O, CCDC9, DOLPP1,
NDUFV2, KIAA0513, SYT14, FZD5, ATG5, ING1, TBL1X, VPS13D, MIDEAS, ESAM, PCSK4, SPOCD1, CORO6, CNOT12, NAPB, FAM110A, RNF10, RPL3, GBF1, TMCO2, POLN, WDR6, PAX8, RPL27, PRUNE1,
TEX22, URB1, AP5Z1, KIF18B, FAF2, TAOK1, SRA1, CIITA, PBRM1, CCDC74B, TGFBR3, CFAP99, SKAP1, ZNF205, TBC1D25, ERLEC1, NOTUM, ELOVL7, AP3B2, BDH1, TRAV40, CKS1B, EP400, CADM1, CNBD2,
TJP2, KRABD3, HSBP1, STMN3, C4orf36, SLC38A2, LUC7L, CPEB3, DUSP28, TOR1AIP1, AGAP3, TRIM37, MTERF1, ZNF669, IGF2R, STC2, FGFBP2, TTLL4, ZBTB7A, EPPIN, GPR6, ZNF503, CTSD, TMEM232, UEVLD,
CIB1, TRIM56, TXNDC9, MAZ, METRN, METTL26, SLC25A18, TSSC4, CATIP, ERRFI1, TJP3, EEIG1, SPA17, ARHGEF17, TMEM18, RNF166, SLC16A3, TRIM13, DTYMK, PPP1R15B, BRIX1, CRTC1, UMPS, PPCDC, GLRX5,
HLA-A, RPS6KB1, IFNG, PFKFB4, ZNF148, MGAT5B, NOM1, TRAF2, FRY, PROC, AKAP7, PHB2, METTL2B, RABGEF1, SIRT3, TTYH1, PNN, CRYBG1, CLPB, FPGT, EIF4A1, ABCC4, OARD1, SGO2, SLC35A3,
NDUFS2, RNFT2, PPP1R16A, STARD3, SORT1, FOXK2, ZNF211, FST, ADGRG7, MCM5, NLRP1, HNRNPDL, RPS27, HNRNPLL, SLC39A5, CEP120, ALG1, FABP1, RGS6, GLB1L, MGME1, FOXG1, NPAS1, MYCBPAP, TBCC,
LYSMD1, BCKDK, GXYLT1, LARS1, ABHD14B, RNF43, RNF216, RTN4, GABPB1, TUT1, RHOF, NPPB, RRAS2, TMEM128, PAGR1, NUP153, DDX18, HERC5, E2F2, CAMKMT, DNAJC16, CST3, MRPL30, OSBPL9, CRYBG2,
RNF11, OXNAD1, GREB1, DNAJC12, TMCC3, WDR27, ARFIP1, ETV6, OR13C5, NCAPG, TMEM14B, ITM2B, TCAF1, UBE2J2, TSEN15, AP4E1, GRAMD1A, GRM2, ADM, TPGS2, PSME1, RUSC1, MINDY1, TMEM263, CFLAR,
FCHSD2, SPAG16, POLM, NAA50, ATOSB, PKN3, TOMM40, PYCR3, IWS1, PVRIG, TIMM23B, TRIM17, DBP, SIRPA, KCTD20, GLTPD2, HSD11B1L, EML6, BHMT2, CDH23, PHF13, SELENON, FTCDNL1, XPC, PUM3,
SPDL1, PLS1, SLC44A4, MFF, BICDL1, EPB41L2, SUN2, DSP, WHR1, COMMD3-BMI1, MEIS1, UQCC5, GSTO2, ZNF445, MAT2A, C19orf47, HMGB2, GTPBP10, DNAJB4, CLPP, HSPA14, ITCH, ZNF286B, PHACTR4, YBX3,
ATF6, ZNF805, COXFA4L3, SCAND1, ATP5MJ, RPLP0, INPP5K, FNDC3B, ADORA2A, PRND, UVRAG, RRAS, NISCH, C3orf52, HMGXB3, DAZAP1, FOXJ3, ZC3H4, MIEN1, UCHL3, ARL3, CABIN1, PCSK6, PLEKHG3, HADH,
RNASE2, CHST15, MAN1A1, SH3PXD2B, JDP2, PLOD2, DOT1L, TMCC1, RIGI, TMEM150A, TRIR, ZNF419, BKGD, EIF4H, UTP3, CCDC137, ZNF626, MCL1, TBP, MBIP, CD70, BMPER, SELENOM, SELENBP1, PXYLP1,
ZNF417, BATF2, ZNF501, PDCD7, RPP14, FRMD6, CPNE3, FOS, CCDC34, GALNT11, UTP11, APTX, ZNG1F, SMDT1, POFUT2, LACTBL1, UGT2B11, TRAIP, CHURC1, MST1R, RABGGTB, FSTL3, NFIA, ZBTB4, ZNF350,
TMEM94, CIAO1, NDUFC1, GRINA, WDR93, DMAC2L, FDXR, MRPL55, MAN2A1, ACTB, ESF1, RERGL, ARFGEF2, C8B, NET1, TSC22D1, IFTAP, FRS2, MAP1LC3B, CTPS1, OAZ2, GTF3C1, TIGD6, DYM, ZNF749,
RCC1, TCEAL7, HIP1, PDXK, RNASE3, DLG5, TMEM220, POLG, LSS, ATP5MF, UBA2, ZNF585B, NFYB, CNOT9, BNIP3, CITED2, FOXM1, FSD1L, SREBF2, RORC, WDR77, STRADB, SENP2, OXTR, IGBP1,
MVB12A, C7orf25, ATP2B4, PLRG1, PIGW, CDCA2, TRIM26, TNRC6C, CHCHD5, DMKN, HJV, PIM3, ZNFX1, TNS4, COMMD4, AK2, CSK, ARID4B, CNOT10, SNAI1, MAG, PTMS, SNURF, RPS11, SFTPD,
ZNF581, ZNF695, XRCC2, MDH1B, CAPZA1, FUBP1, SLC38A1, RASSF4, SNRPA1, ATE1, RND2, CCDC40, OAZ3, COQ8A, POFUT1, PRAG1, GNG5, RABL2A, CETN2, CFAP44, PTPN21, NFATC4, EXOC3L2, DAB1, SMARCA1,
ALKBH3, CPT1B, NEDD4, TOP1, NR1H3, UBL3, CRNKL1, PTBP1, COL27A1, NIPSNAP2, CINP, PFDN4, UNC80, ADGRF3, ZFP36, ADORA3, OSCP1, ELF1, SMAP1, SLC60A1, CHDH, HMOX1, SLC38A7, ARMC5, FHIP1B,
OXSR1, NAV2, PALMD, MAFB, ZNF519, TREX2, TMEM183A, TRAPPC10, C19orf73, TMEM154, PPP1R12B, ZBTB20, NR1I3, RBM19, OGDH, PSCA, ATXN7L3, CTNNBL1, TEX48, ZSCAN30, AQP8, ICE1, SF3B6, ARSB, SF3A1,
BAMBI, NUFIP1, SPECC1L, SLC44A1, PDIA3, CARS2, AKR1C4, ARHGAP26, TMEM248, EMC1, TBL3, SLC25A44, OAT, NOS3, ACTN2, BAIAP2L1, SETDB2, SIL1, RPL36A-HNRNPH2, SCO1, LMNA, ST3GAL6, C6orf89, ARFGAP2, FTH1,
BST2, PITPNM1, PRDX6, PIERCE2, SGTA, EMC7, N4BP2L2, G6PC3, GATA4, SOD2, MYO5B, TMEM135, ELN, IFIT3, RCN1, LONRF3, EMC8, TBCD, CCDC74A, SNCB, FBXL12, PHF10, GTPBP3, TRGV1, TDG,
BCAM, UBA52, TMEM253, EHD2, MED1, UBE2F, CCDC89, SLC13A3, CELSR3, SHFL, SNAP47, SAR1B, WWOX, TRIM29, LIN7C, ST6GALNAC2, GBA2, PPFIBP1, NT5C3A, GKAP1, AQP3, TBC1D2, ARRB2, NDUFA11, PPIL6,
HMOX2, MRPS10, NEMP1, SEC24D, ASTN2, AVPI1, CA5A, C4BPA, ANKIB1, KRTAP5-7, C9orf85, THOC3, ECD, CAMTA1, ZBED4, KRT10, FMO5, HACD1, DUSP16, METTL13, SYT8, PEMT, ART5, GFI1, IL1R1,
SETD9, PRELID1, TAPBP, CBLL1, POLR3A, CNNM3, RMND5B, CAPN1, ABCA3, LSM2, PRKCSH, RBM48, PMPCB, ZNF217, PDE3B, DCTN2, CAMK1, CDKAL1, HNRNPD, TEAD1, ZNF608, RREB1, FBXW8, GASK1B, FAM187A,
RAB11FIP4, MTCH1, TBC1D13, MASTL, HNMT, CES2, STAG1, TXNDC16, TCFL5, TIPRL, STK25, LRRCC1, EIF3G, CASC3, CFAP65, MATR3, P2RX7, ZNF713, PRAME, FGFR1, AREG, HMCES, IDNK, MLF1, CTNNB1,
LCOR, CHMP6, MRPS2, IPO5, HOXC10, KRTAP3-1, TSTD3P, RGP1, PTEN, SLC30A9, RAPGEF5, ANXA2R, SAT1, KIAA0319L, TMED7, TATDN3, MLXIP, TRUB2, LOX, COX8A, TCIRG1, SYNGR1, AP1B1, H2BC13, HSD17B4,
RLIM, TMEM212, CLDND1, S100A9, KHDC4, PRICKLE3, SH3YL1, WSB2, NECAB3, PFDN5, ELF2, CHST10, DNAJC8, CCAR2, DCPH1, TIMM50, PABPN1, SLC22A7, MCM2, MAN1C1, REX1BD, MRPS15, KCNC1, NLRC4, ANP32E,
SINHCAF, ANKS4B, ALDH3A1, POC5, HPS6, TMUB2, ATXN10, ITIH2, GAS2, SLC6A12, PTGR3, PARD6G, CSDE1, GATA6, CAPS2, NAPG, CDC40, SSH3, WDR25, COG2, APOL2, KNG1, TUFM, PIK3R4, TSLIG3C,
RAP2A, CRACD, ARSG, BCAS2, SELENOF, FKBP4, CHST6, TMEM272, POLR1F, H2AC6, YIPF4, ZNG1E, CALCRL, MED9, URGCP, C2orf76, WDR89, EPB41L5, CCDC117, PRPF6, THAP1, RPL10A, ZHX3, TAP2, SET,
ADAT3, OSBPL7, GTF2H4, RAMP1, DPCD, IRF1, CES3, CHRAC1, EIF2B5, MRPL53, PKNOX2, NSMF, ITIH4, RSBN1L, PARD6A, SEC11A, GRPR, TM4SF1, DGCR8, METTL25, FAM120B, PCED1A, SOX12, PBDC1, IRF2BPL,
NDC1, RRP36, ANKRD20A4P, DDX59, LUZP1, CD86, KLLN, UBR5, GPN3, SETD4, PLPPR1, RFK, PLSCR1, LITAFD, SMC3, ZNF224, DSC2, DRC3, CCT7, GLT8D2, GABPA, STAT5B, BTBD1, PPP1CB, ARHGAP40,
PCBP1, R3HDM2, CDK5RAP1, TANGO6, CSTA, TRIM52, EDC3, DNAH11, DAAM1, OS9, ILK, EPO, KCTD9, ANXA9, CASP3, SARS2, IFRD2, SLC51B, SP2, SLC47A1, RND3, SLC2A14, OTULIN, RFC4, HARS2,
CFAP206, TOR4A, PPL, MRPL18, PCDHB14, ZNF878, XPNPEP1, NAPA, ATOH8, ZNF524, TENT5B, DNAAF5, S100A2, NUP35, TTR, ARHGEF2, CYBA, IER2, ST7, RPL38, PATJ, PELO, REP15, WFDC3, ASPSCR1,
MTNAP1, SBNO2, ST6GAL1, PLAC9, TFAM, MRO, HIKESHI, C16orf95, SKIC2, MLPH, SH3D19, CLDN4, ECM2, SAMD4B, SMARCD2, WDR36, AMBP, TOR2A, FUT5, SHLD2, GPAM, HRG, NF1, FAM53C, FAM186A,
FRG1, EIF2D, BAX, ZNF649, DEPDC5, POLE, CD276, EIF5B, GNL1, GDF5, MFSD11, NXN, SRCAP, VWF, SSR3, CDC73, TEX30, MEMO1, CADM2, BCAR1, NOP10, SEC23A, TP53INP2, NEK4, TM9SF1,
PHOSPHO2, KBTBD6, MPZL1, RNF215, SHH, SLC18B1, PARP10, NFKB2, GPR108, MDH1, ANGPTL1, SYN1, MRPL44, ZNF19, TRAV41, TSHZ1, ZKSCAN8, ATP5PO, PCLAF, PCK2, ZNF391, CFAP210, FSTL5, CLUH, FARSA,
LRIG2, NUS1, MFSD8, NDE1, SLCO4C1, CDC42EP4, PLXND1, LATS2, CCDC92, RGR, ORC1, STX3, SRRT, CORO7, CCL20, DHX37, EXOSC5, ATF3, FAM117A, FOXO4, PADI2, SH2D6, RHOQ, CSGALNACT1, ASB6,
GLRX3, PRKACA, LRRFIP2, RFX1, PPP2R1B, UBA1, ARID1A, KLHDC7A, TMEM70, PRR7, PSMB6, BMERB1, TRIM39, BCAR3, PTTG1, RAB11B, KRT19, ZNF521, COG8, ACTR10, SSBP1, SRSF10, SCAMP4, ZNF84, AASS,
KDF1, STX18, EFNA1, BABAM2, DCUN1D2, ARHGAP24, ZNF579, SLC11A2, SMIM14, RHOT1, TBX3, JOSD1, CCNK, FNTA, HMGN2, LCP2, PIGF, ANKRD42, SARDH, POFUT3, GTF3C5, ABCA10, TAFA2, NCMAP, HSD17B6,
DMTN, STEAP2, ABCC6, BAD, ABHD18, ABCG1, RPL11, TRIM47, KMT2C, MRPL36, PCDHB8, DENND4B, POLR2E, SLC9D1, SPATA7, SRC, TMEM192, IGLV1-51, GYG2, DLST, MARCHF2, CCDC69, FUCA1, VARS2, ZNF486,
EIF1AY, DRAM1, ANKRD11, TMCO1, PAK1, CLUL1, C12orf43, METTL9, TTLL6, NCOA3, MAP3K6, RPL37, HOMER1, SLC41A3, MCRIP2, ALKBH2, MAPK13, EEA1, COPS6, FCF1, NPC1L1, FBXL5, RELB, PAN2, TMEM186,
RAB17, TRMT61A, AGRN, EEF2K, ARID5B, ZC3H3, NEMF, MACO1, CCNA2, SMPD3, SKIC8, NCBP3, CLDN15, IFT20, PPM1N, SLC71A1, ZHX1, RNF114, CCDC126, GTF2E2, SUMO2, RAPGEF3, PCDHB13, MSL2, VGLL4,
NABP2, SLC7A2, ZNF580, PRDM9, ATAD2B, EZR, MBTPS1, CNPY4, BATF, ANKRD1, NDUFA7, DHX32, RARS1, ZNF37A, CD81, TM7SF3, SPPL3, SLCO2B1, UBASH3B, UGDH, MCM7, CYSTM1, FAM227B, VWA7, RFXANK,
PPP1R15A, RAB6A, SLCO3A1, NFE2L1, PSMD3, HNRNPH3, EHBP1, HTRA2, GGPS1, NT5C1A, TTC32, RNF141, RIOX2, FAM24B, LRRC75B, HEMK1, NUDT3, TYW1, CDC34, WDR26, ZBTB38, GNA14, LARP1, MDC1, ANO10,
ARHGAP11B, GALNT12, GSE1, SLFN12, FRS3, TTC23, RFX5, TARS2, C1orf56, RAD23B, ZNF532, DTWD1, ST14, ALDH16A1, CRIPTO, NANP, SRGAP2, CFAP61, PALM3, LRIG1, SCNN1A, RBM25, LEMD3, FBXO38, ACTR3,
TM4SF5, COL2A1, WDR38, TBC1D5, GABARAP, C2orf92, RAD17, ZNF746, PSMB9, PARP2, RSL24D1, ACSL6, TBC1D12, SEPHS2, TIMM23, TNS1, SAMD8, SYP, VOPP1, ADPRS, PAK3, TOP1MT, AGXT, SLC35D2, RPUSD2,
SLC33A1, TDRD10, MYOM1, TCIM, CFAP57, ARMC6, RBKS, SHANK2, PCNX4, PSMG4, PLK4, DENR, TNFAIP1, SLC25A30, CCNB1IP1, SLC31A1, USP32, TBPL1, KRT8, MRPS7, SPACA5, GCNT3, TAF11, IFT22, LRRC2,
SELENOP, MAFA, RTP3, FKBP7, GGNBP2, RPUSD4, PRR29, BCL2L12, ZCCHC9, PMFBP1, KRT10-AS1, TEX2, KRABD4, IL27, BAZ2A, THRAP3, AKIRIN2, APOOL, MRNIP, TRIM74, ZNF24, CFAP410, TIRAP, WNK4, GSK3A,
RAB13, EXOSC6, TSGA10, CEACAM1, GDF15, PTPN14, RRM1, WDR53, PICALM, ARHGAP4, ELMO1, TBC1D4, BTBD18, CNIH3, FAU, FOXL2, ACSM2A, NAA35, CATSPERD, TOLLIP, MTX2, TRUB1, KANK1, MLF2, SH3PXD2A,
CASP9, CDK11A, KATNB1, PPP6R1, CLASP1, TNNI3K, GAS7, PKD1L1, POLR3K, ABT1, OSBPL11, TIPARP, HSP90AA1, POLR2J3, KLF10, ZMYND12, EOLA1, DYNC1I2, TIGD1, BCO2, KCNJ15, MRPS18A, SRSF2, PPRC1, TRIM24,
GPLD1, DHCR7, HBS1L, EDC4, PPARGC1A, SLC25A16, DNAH2, PTGS2, PCBP2, C9orf72, PRXL2B, PLD1, TCHP, GPAT3, MED30, COMMD9, SSBP3, TCF7, RYK, PDK1, RABL2B, PSAPL1, RBM28, WDR13, EMILIN2,
PIGU, THSD4, CFHR5, TMEM129, TAS1R1, USP24, TMX4, ABHD13, CRPPA, GAPVD1, PSME3, PPP2R5C, MOCS3, SYTL1, LGI4, F7, DAPP1, C9, YARS2, SLC52A2, SCAMP3, EXD2, FAM135A, SEPTIN11, ILKAP,
DUSP23, UQCC6, AHCYL2, AJUBA, THAP2, WIPI1, C2CD5, ZNG1B, ZNF296, RSF1, MTIF2, ZNF383, RABGGTA, CTBP1, CARS1, PRDM10, TMED10, PIP5K1C, NAT10, RPL14, FAM91A1, PLEKHG5, USHBP1, GNAS, ILF2,
ETF1, FBXO30, GNB5, ARPIN, KANK4, MTOR, ZSCAN26, GPN1, RBBP6, KIAA1586, KCTD8, ATP2B3, ZNF850, SLC38A9, UBXN2B, CYP2E1, RPL23, ALG5, CIAO3, GFI1B, MAN2C1, PHF7, UGT2B15, TMEM256, SUPT4H1,
RNF168, ASF1B, TIMM29, MEF2C, ENAH, BIRC2, RNF149, F13B, PDE11A, SERPINA12, RRAGB, FAM241A, TBC1D22B, SORBS2, NPRL3, ARPC3, BOLA3, MYBPC1, ATP13A1, RNASEH2B, ZNF843, CLCN6, LRTOMT, CNTNAP1, ATAD1,
DPM3, ZNF674, INO80B, BBX, C1QL1, SPRYD4, AKAP10, PIK3CA, MPP7, FBXW2, USP35, RAD51, EVI5, CSF3, SERF2, TTC33, AARS1, TBC1D9B, POC1B, REG4, CNTD1, MYORG, YTHDF3, FUT1, TMEM256-PLSCR3,
NCEH1, GAR1, RAP1GDS1, POP4, HYCC2, WDR62, ARPC1A, OSGEPL1, EIF3H, NAMPT, SRP72, ARL14EP, IRF3, ACIN1, WDR90, MRPL47, VPS37B, EEF1AKMT4, ACAA1, NREP, TOMM6, BCL9L, RIOX1, CYTH1, MTHFSD,
TPM4, NOXA1, C11orf24, TNPO2, EEF1B2, PCNA, FASTKD1, COQ5, FPGS, TFPI, ABHD12, F3, MRPL24, KLHL5, ARL17A, PPT2, MRPS23, EIF1AX, PLXDC1, KIFC1, KLC2, METTL1, SIX4, ZNF703, BMPR1B,
TEX12, ZNF786, STK40, INO80C, STRBP, AKR1D1, ATXN1L, GSTCD, SIRT4, SON, ERF, PIP5K1A, PEX39, MTTP, LUC7L2, PRSS23, DCAF1, ADAMTSL5, PTRH1, RPS17, ACAP1, BRMS1L, CES5A, ZNF589, ODAD4,
DNAJC28, APBA1, SBF2, NFIC, TECPR2, SMTN, RSPO2, UBAP1, ISL2, UTS2B, MRPL57, ZNF174, SSC4D, CMC1, IGHMBP2, PDGFRB, CTSA, VPS36, FGD2, INPP5D, SEC24A, TNRC6A, RPAP2, FLAD1, ATP5MC2,
JMJD1C, QTRT2, IGKV6D-41, IFIH1, TM9SF2, KIAA1217, HTD2, C15orf40, ENGASE, SPART, NUP50, SSB, TAF1D, ATP6V0E1, PGS1, PARP9, MTMR9, APPBP2, PLK2, GGCX, DBI, KLHL20, MBLAC1, ITPRID2, MACROH2A1,
MANSC1, BPIFB2, SORL1, STK17A, XKR9, CABLES1, WNK1, PJVK, RNF24, SOS1, VAMP1, TCF3, GRIK4, CDH2, EIF2AK1, GSDMD, CDK4, USP2, DNAJC27, NEURL2, MSANTD3, WDFY1, PFAS, GGH, CD8A,
ANXA10, TRAPPC2, NIPA2, ACTR3C, PANK1, TUBB2A, ENKD1, SLC7A5, AGT, TPT1, TMTC3, BFSP1, NAA20, MYO15B, ATP6V1D, GNAL, CPN2, PGAP1, PTK2B, ASDURF, PAFAH2, EXOC3L1, PPP1R12C, THAP4, USP34,
HCFC2, DUSP11, PARN, GANAB, TMEM150B, ZBTB10, CDC42BPA, IL13RA1, SOWAHC, MCM3AP, SACK1G, ACSM3, CBR4, PTPN11, MUCL1, NRIP3, SPAG1, FAIM2, GPHRB, MRPL46, CAPN7, TRAPPC12, ZNF181, DHFR2, ARMH1,
NINJ1, BICD1, SPRYD7, INPP5A, CNGA4, SPATA20, ZZEF1, HAUS2, LETM2, CCDC122, EMP2, DUSP7, HELB, ADAR, RPL22, LZTFL1, UBE2D3, CCDC88A, SUN3, ZFPL1, USP37, CASP8, SNAPC3, RELL2, ABCB9,
CALHM4, CSTF1, LGALSL, TRIM69, NOL3, CIAO2B, MCM10, ID1, AP3S2, ZHX2, MRPL3, TMEM217, ACY3, CDKN1B, EEFSEC, PNP, KYNU, RPL17, LRRC14, POLG2, SNAI3, PAAT, NAP1L4, TRMT5, JRKL,
BMP8B, LMBRD1, GIPC1, SKIDA1, GTF2B, MYCBP, TTK, SNRNP200, DTX4, CDK17, NEMP2, ZNF609, MAPKBP1, WWC3, MFAP1, ITGAE, DNAI1, SNAP23, CNPPD1, PTPRS, HBP1, IDH3G, NFKBIZ, NUP43, MAEL
